maintenance of mitotic sister chromatid cohesion
Schizosaccharomyces pombe, Gene Ontology annotations

The process in which the association between sister chromatids of a replicated chromosome is maintained as chromosomes condense, attach to the spindle in a bipolar orientation, and congress to the metaphase plate during a mitotic cell cycle.

Identifier: GO:0034088
Parent terms: is a maintenance of sister chromatid cohesion; part of mitotic sister chromatid cohesion
Aspect: biological process
Evidence codes: IBA biological aspect of ancestor

Genes annotated directly (2):
- dcc1 (Ctf18 RFC-like complex subunit Dcc1): involved in, IBA
- ssl3 (cohesin loading factor Ssl3): involved in, IBA
